# large

Organism: Homo sapiens
Source: Harmonizome dataset GeneRIF Biological Term Annotations
Set type: biological term
Association: gene-biological term associations from literature-supported statements describing functions of genes
Measurement: association by literature curation

like-glycosyltransferase. This gene, which is one of the largest in the human genome, encodes a member of the N-acetylglucosaminyltransferase gene family. It encodes a glycosyltransferase which participates in glycosylation of alpha-dystroglycan, and may carry out the synthesis of glycoprotein and glycosphingolipid sugar chains. It may also be involved in the addition of a repeated disaccharide unit. Mutations in this gene cause MDC1D, a novel form of congenital muscular dystrophy with severe mental retardation and abnormal glycosylation of alpha-dystroglycan. Alternative splicing of this gene results in two transcript variants that encode the same protein. [provided by RefSeq, Jul 2008] (NCBI Entrez Gene Database, 9215)

Genes (1474):
ABCA1 ABCA12 ABCA3 ABCB1 ABCC1 ABCC8 ABCG1 ABCG2 ABHD5 ACADSB ACAT1 ACE ACE2 ACP5 ACTA2 ACTN1 ACTN3 ACVRL1 ADAM17 ADAM33 ADAMTS13 ADAMTS6 ADAMTS9 ADARB1 ADCYAP1
ADCYAP1R1 ADD1 ADIPOQ ADRA1A ADRA2B ADRB2 AFF1 AGER AGO2 AGO3 AGT AGTR1 AHR AICDA AIFM1 AIP AIPL1 AKAP5 AKT1 ALAS2 ALCAM ALDH1A1 ALDH3A2 ALK ALMS1
ALOX5AP ALPL AMACR AMBP AMOT ANGPT1 ANGPT2 ANKH ANO10 ANO5 ANOS1 ANPEP ANXA11 AOC3 APC APCDD1 APOA1 APOA4 APOB APOBEC3B APOBEC3G APOC2 APOC3 APOE APOM
APP AQP4 AR ARC ARMS2 ARNT ARSA ARTN AS3MT ASAH1 ASIC2 ASNS ASXL1 ATAD2 ATAT1 ATF3 ATG10 ATG4B ATL1 ATM ATP2A2 ATP7A ATP8B1 ATR ATRX
ATXN2 ATXN7 AVP B2M B3GNT1 BAALC BACE1 BACH2 BAD BAG3 BAP1 BAX BBC3 BCKDHA BCL10 BCL2 BCL2L1 BCL2L11 BCL3 BCL6 BCL7A BDNF BECN1 BEST1 BIRC3
BIRC5 BIRC7 BLM BMP2 BMPR1A BRAF BRCA1 BRCA2 BRD2 BRD4 BRDT BRIP1 BRK1 BSG BSN BSND BTG2 BTK BUB1 BUB1B C1QA C1QB C1QC C3 C9orf72
CA2 CA4 CA9 CACNA1A CACNA1H CADM1 CALB2 CAMP CAPN10 CAPN2 CAPN3 CARD11 CASP2 CASP3 CASP8 CASP9 CASR CAST CAT CAV1 CCDC39 CCDC40 CCL2 CCL27 CCL28
CCM2 CCN2 CCNA2 CCNB1 CCND1 CCND3 CCNE1 CCNH CCR5 CCR7 CD14 CD163 CD177 CD19 CD1B CD1D CD200 CD22 CD226 CD24 CD244 CD247 CD27 CD274 CD33
CD34 CD4 CD40 CD40LG CD44 CD5 CD52 CD58 CD68 CD79B CD81 CD83 CD8A CD99 CDA CDC25A CDC42 CDC45 CDC7 CDC73 CDCA2 CDH1 CDH13 CDH17 CDH23
CDK1 CDK2 CDKAL1 CDKN1A CDKN1B CDKN1C CDKN2A CDKN2B CDSN CDX2 CEACAM1 CEACAM6 CEBPA CEBPB CES1 CES2 CFAP69 CFB CFH CFI CFLAR CFP CFTR CGA CHD7
CHD8 CHEK2 CHGA CHRFAM7A CHRM1 CHRM3 CHRNA3 CHRNA4 CHRNA5 CHRNA7 CHRNB2 CIITA CLCN1 CLCNKB CLDN16 CLN6 CLN8 CLPTM1L CLU CMTX3 CNDP1 CNDP2 CNP CNR2 COL18A1
COL2A1 COL4A3 COL4A4 COL4A5 COL5A1 COL7A1 COMT COPS5 CPB2 CPLANE1 CR2 CRBN CREB1 CREBBP CRH CRHR1 CRP CRTAM CRYAA CRYAB CRYBB1 CRYGD CSF1R CSMD1 CSNK1A1
CSNK2A1 CSRP3 CST3 CSTB CT45A1 CTLA4 CTNNB1 CTNS CTRC CTSD CTTN CUL4A CUL4B CX3CL1 CXCL1 CXCL12 CXCL8 CXCR3 CXCR4 CXCR5 CYB5R3 CYBA CYLD CYP11B1 CYP19A1
CYP1A1 CYP1A2 CYP1B1 CYP21A2 CYP2B6 CYP2C19 CYP2C9 CYP2D6 CYP2J2 CYP3A4 CYP4F2 DAG1 DCN DCTN1 DCX DDB1 DDC DEFB1 DEFB103A DEFB4A DES DFNA53 DGCR8 DHTKD1 DHX34
DIO2 DISC1 DKK1 DLEU1 DLG1 DLG5 DLK1 DMC1 DMD DMP1 DMPK DNAAF4 DNAJB1 DNAJB6 DNAJC5 DNM2 DNMT1 DNMT3A DNMT3B DOCK8 DPP4 DPYD DRD2 DRD3 DRD4
DRD5 DROSHA DSG2 DSG4 DTNBP1 DUSP2 DYSF E2F3 EBAG9 EBI3 EDA EDN1 EGF EGFR EGR2 EIF2S1 EIF4G1 ELAVL1 ELOVL4 ENG ENO2 ENTPD1 ENTPD2 EPB41L2 EPHA2
EPHA4 EPHA7 EPHB4 EPHB6 EPHX1 EPO ERAP1 ERBB2 ERBB4 ERCC2 ERG ESPN ESR1 ESR2 ETF1 ETFDH ETS1 ETV6 EVC EWSR1 EXT1 EXT2 EZH2 EZR F10
F11 F13A1 F2 F3 F5 F7 F8 F9 FAAH FABP1 FABP7 FAM111A FANCD2 FANCM FAS FASLG FASN FBN1 FBXO10 FBXW7 FCER2 FCGR1A FCGR2A FCGR2B FCGR3A
FCRL3 FCRLB FECH FERMT1 FFAR2 FGA FGB FGF1 FGF2 FGF21 FGF23 FGF3 FGFR2 FGFR3 FGG FGGY FHIT FHL1 FKBP3 FKRP FKTN FLCN FLI1 FLNC FLOT1
FLT1 FLT3 FLT4 FLVCR2 FMR1 FNDC3B FOLR1 FOS FOSL1 FOSL2 FOXC1 FOXL2 FOXM1 FOXO1 FOXP1 FOXP3 FRA6E FRMD7 FSCN1 FSHMD1A FTO FTSJ1 FUBP1 FXN G3BP1
GAA GAD1 GADD45B GALNT1 GALNT10 GALNT2 GALR1 GAST GATA2 GATA3 GATA4 GBE1 GBF1 GBP1 GCG GCH1 GCK GCKR GCLM GCSAM GDF15 GDF6 GDNF GGH GH1
GHRHR GHRL GJA1 GJA3 GJB1 GJB2 GJB3 GJB6 GLA GLB1 GLI1 GLI2 GLI3 GLRA3 GLRB GLUD1 GLUD2 GNA11 GNA13 GNAQ GNAT2 GNLY GNRH1 GNS GP1BA
GPC3 GPER1 GPLD1 GPR15 GPT GRB2 GRIK2 GRIN2A GRK2 GRN GRPR GSK3B GSTA1 GSTM1 GSTO1 GSTO2 GSTP1 GSTT1 GUCA1A GZMB H2AX H3-4 H4C16 HAMP HBB
HCN4 HCRT HCST HDAC1 HDAC2 HDAC6 HDAC9 HESX1 HFE HGFAC HHEX HIC1 HIF1A HK2 HLA-A HLA-B HLA-C HLA-DQA1 HLA-DRA HLA-DRB1 HLA-E HMGA2 HMOX1 HMOX2 HNF1A
HNF4A HNRNPA1 HOOK1 HPRT1 HPSE HPSE2 HRAS HRH3 HSF4 HSP90AA1 HSP90B1 HSPA1B HSPA4 HSPA5 HSPB1 HSPB2 HSPD1 HSPE1 HTR2A HTR3A HTR3B HTR3C HTR3D HTR3E HTRA2
HYAL1 HYCC1 ICAM1 ID2 IDDM17 IDE IDH1 IDH2 IDI1 IDI2 IDO1 IDS IFIH1 IFNA2 IFNAR1 IFNAR2 IFNB1 IFNG IGF1 IGF1R IGF2BP3 IGFBP3 IGH IGK IGSF6
IHH IKBKB IKZF1 IKZF2 IL10 IL12RB1 IL13 IL15RA IL17A IL17F IL18 IL1A IL1B IL1RN IL21 IL22 IL22RA1 IL23A IL23R IL2RA IL4 IL4I1 IL4R IL5 IL6
IL7 IL7R IL9R INHA INHBB INS INSR IRF4 IRF5 IRF8 IRS1 ISL1 ITCH ITGA2B ITGA6 ITGAM ITGAX ITGB1 ITGB2 ITGB3 ITIH1 ITIH3 IVL JAG1 JAK2
JAK3 JMJD6 JUN JUP KAT2B KATNAL2 KCNA1 KCNC3 KCNH2 KCNJ1 KCNJ5 KCNK18 KCNK3 KCNK9 KCNMA1 KCNQ1 KCNQ2 KDM1A KDM5C KDM6A KDR KDSR KERA KIAA0319 KIF14
KIF20A KIF5A KIF6 KIR2DS2 KIR3DL1 KISS1 KIT KL KLF12 KLF4 KLF5 KLK3 KLRC1 KLRC2 KLRK1 KMT2A KMT2D KPNA2 KRAS KRIT1 KRT1 KRT16 KRT18 KRT19 KRT5
KRT7 KRT8 KRT9 KRTAP17-1 KTN1 LAMA1 LAMA2 LAPTM4B LARGE1 LARGE2 LATS1 LATS2 LCN1 LCT LDLR LDLRAP1 LEP LEPR LGALS1 LGALS3 LGI1 LGR5 LHCGR LHX2 LIFR
LIN7C LIN9 LIPC LIPE LIPG LIPN LMBR1 LMBRD1 LMNA LMO1 LMO2 LMX1B LPA LPP LRP4 LRP6 LRRC26 LRRK2 LTA LTBP1 LY6E LYZ MAFA MAGEA3 MAGEA4
MALSU1 MALT1 MAOA MAP1LC3A MAP1LC3B MAP2 MAP2K1 MAP2K2 MAP2K7 MAP3K7 MAP3K8 MAP4 MAPK1 MAPK3 MAPK7 MAPKAP1 MAPT MASP1 MAVS MC1R MC2R MC4R MCL1 MCM10 MCPH1
MDK MDM2 MECOM MECP2 MEF2A MEF2B MEF2C MEN1 MEST MET MGC16025 MGLL MGMT MGST2 MICA MID2 MIR127 MIR135A1 MIR135B MIR137 MIR140 MIR142 MIR146A MIR146B MIR155
MIR17 MIR181A2 MIR21 MIR223 MIR23A MIR24-1 MIR28 MIR30D MIR31 MIR320D1 MIR34A MIR361 MIR382 MIRLET7A1 MITF MKI67 MKS1 MLANA MLH1 MME MMP12 MMP14 MMP2 MMP3 MMP7
MMP9 MOCS2 MON1B MPO MPP3 MPP7 MPZ MRE11 MRM1 MRM2 MRM3 MRPL14 MRPL3 MRPL44 MRPS16 MRPS22 MS4A1 MSC MSH2 MSH6 MSI2 MT-CO2 MT-TK MT-TS1 MTAP
MTERF1 MTG1 MTG2 MTHFD1 MTHFR MTM1 MTOR MTR MUC1 MUC16 MUC2 MUC5AC MUC5B MUC6 MUM1 MUTYH MX1 MYB MYBPC3 MYC MYD88 MYH14 MYH6 MYH9 MYL2
MYO15A MYO6 MYO7A MYOC MYOZ1 MYP12 MZB1 MZF1 NAIP NAMPT NANOG NBAS NBN NCAM1 NCOA1 NEAT1 NEWENTRY NF1 NF2 NFATC1 NFIB NFKB1 NFKB2 NFKBIA NFKBIZ
NGF NGFR NHS NIPBL NKX2-1 NLRP3 NLRP7 NME1 NNMT NOD1 NOD2 NODAL NOS1 NOS2 NOS3 NOTCH1 NOTCH3 NPHP1 NPHS1 NPM1 NPPA NPPB NPR1 NPR3 NPSR1
NPY NPY2R NR0B1 NR2E1 NR3C1 NR4A2 NRAS NRG1 NSA2 NSD2 NTF3 NTN1 NTRK2 NTRK3 NUCB2 OBP2A OCLN ODC1 OFD1 OGG1 ONECUT2 OPA1 OPA3 OPRM1 OTOA
OTSC3 OTX2 OXTR P2RX7 P2RY12 P3H1 PABPN1 PACRG PAFAH1B1 PAH PALB2 PAPPA PARK7 PAX4 PAX5 PAX6 PCARE PCBP2 PCCA PCDH11Y PCDH15 PCSK9 PDCD1 PDCD10 PDCD1LG2
PDCD4 PDE11A PDE4B PDE4D PDGFD PDGFRA PDGFRB PDK2 PDX1 PDZK1IP1 PEX19 PEX3 PHEX PHF3 PHGDH PHKA2 PIAS2 PICALM PIK3CA PIK3CG PILRA PIM1 PIN1 PINK1 PITX2
PITX3 PKD1 PKD2 PKHD1 PKM PKP2 PLA2G15 PLA2G2A PLA2G6 PLAGL1 PLAU PLAUR PLD1 PLIN2 PLK1 PMAIP1 PML PMP22 PMS1 PMS2 PNPLA3 POLA1 POLB POLE POLG
POLN POLR2A PON2 POR POU5F1 PPARG PPARGC1A PPFIA2 PPFIBP1 PPIL1 PRAME PRDM1 PRDM2 PRF1 PRIM2 PRKACA PRKAR1A PRKCB PRKCG PRKCZ PRKDC PRKN PRKRA PRNP PROC
PROCR PRODH PROKR2 PROM1 PROS1 PRPF31 PRPH2 PSEN1 PSIP1 PSMA3 PSMD9 PTBP1 PTCH1 PTEN PTGES2 PTGS2 PTH PTHLH PTK2 PTPN1 PTPN11 PTPN22 PTPN6 PTPRC PXN
QPCT QRFP RAC1 RACGAP1 RAD50 RAD51 RAG1 RANBP2 RAPSN RASSF1 RB1 RBFOX1 RBL1 RBL2 RCOR1 REL RELA RELN REST RET RETN RFC1 RFC3 RGS2 RHD
RHOA RHOH RIGI RIPK4 RNASE1 RNASET2 RNF31 ROCK1 ROCK2 RP1L1 RPA1 RPL11 RPS19 RPS6 RPS6KA2 RPS6KB1 RRM1 RS1 RSPO4 RTN4 RUBCN RUNX1 RUNX2 RUVBL2 RXFP1
RYR1 RYR2 S100A4 S100A5 S1PR1 S1PR2 S1PR5 SAMHD1 SATB2 SCARB1 SCD SCN10A SCN1A SCN2A SCN4A SCN5A SCNN1A SDC1 SDHA SDHB SDHC SDHD SEC16A SEC16B SEC31A
SELL SEPTIN9 SERPINA1 SERPINA9 SERPINB5 SERPINB9 SERPINC1 SERPINE1 SERPING1 SETMAR SETX SFRP1 SFTPA1 SFTPC SFTPD SGCE SH2D1A SHBG SHH SHMT1 SHOX SIGMAR1 SIK2 SIN3A SIRT1
SIRT6 SKP2 SLC12A1 SLC12A2 SLC12A3 SLC12A5 SLC12A7 SLC16A1 SLC16A4 SLC18A1 SLC1A2 SLC20A2 SLC22A2 SLC26A4 SLC27A3 SLC29A1 SLC2A1 SLC2A2 SLC2A3 SLC2A4 SLC2A9 SLC34A1 SLC35A3 SLC3A1 SLC45A2
SLC4A1 SLC4A5 SLC5A1 SLC6A3 SLC6A4 SLC7A5 SLC7A9 SLC8A1 SLC8A2 SLC8A3 SLC9A1 SLIT2 SLITRK1 SMAD3 SMAD4 SMARCB1 SMPD3 SMPX SNAI1 SNAI2 SNCA SNCB SNORD3A SNW1 SNX3
SOCS1 SOCS3 SOD1 SOD2 SORCS1 SORL1 SOX2 SOX9 SP1 SPARC SPAST SPD3 SPG11 SPG34 SPG7 SPI1 SPP1 SPR SPRR1A SRC SRD5A3 SRPK1 SST SSTR2 ST6GAL1
STAB1 STAT3 STAT4 STAT5A STAT5B STAT6 STIM1 STK11 STS STT3A STT3B STX11 SUMO1 SUZ12 SYK SYN3 SYT11 SYT14 TAB2 TACC2 TACR1 TAP2 TARDBP TBC1D4 TBP
TBX19 TBX5 TCERG1 TCF7L2 TCIRG1 TCL1A TEK TERF1 TERT TET2 TFF2 TFF3 TFPI2 TG TGFA TGFB1 TGFBI TGFBR2 TGM1 TGM2 TGM6 THBD THBS1 THRB TIA1
TIMP1 TINF2 TLR3 TLR4 TLR5 TLR9 TLX1 TMC1 TMEM67 TMPRSS11E TMPRSS2 TNC TNF TNFAIP3 TNFRSF10B TNFRSF11A TNFRSF13B TNFRSF13C TNFRSF17 TNFRSF1A TNFRSF4 TNFRSF6B TNFRSF8 TNFRSF9 TNFSF10
TNFSF11 TNFSF13 TNFSF14 TNIP1 TNIP2 TNKS TNNT2 TOMM40 TOP1 TOP2A TOPBP1 TOPORS TOR1A TP53 TP53AIP1 TP63 TP73 TPMT TRA TRAF2 TRAPPC2 TRB TRD TRDV2 TRG
TRGV9 TRIM21 TRIM28 TRIP4 TRPA1 TRPC3 TRPM4 TRPV1 TSC1 TSC2 TSHR TUBB3 TWIST1 TXN TXNDC5 TYMS TYROBP TYRP1 U2AF2 UBE3A UGDH UGT1A1 UGT1A4 UGT1A9 UGT2B17
UGT2B7 UMOD UNC13D UPF1 UPF2 UPP1 USH1C USH2A USP9X VANGL1 VAPB VAV1 VCAN VCP VDAC1 VDR VEGFA VEGFC VEGFD VHL VIP VKORC1 VPS35 VPS39 VSIG4
VSX1 VWF WAPL WAS WDR1 WFS1 WNK1 WNT10B WRN WWC1 XBP1 XCR1 XIAP XIST XPO1 XRCC1 XYLB YAP1 YBX1 YWHAH YWHAZ YY1 ZAP70 ZEB1
